# regulation of cellular response to testosterone stimulus

Organism: Rattus norvegicus
Source: Gene Ontology annotations
Aspect: biological process
Evidence codes: ISO sequence orthology; ISS sequence or structural similarity

Any process that modulates the frequency, rate or extent of cellular response to testosterone stimulus.

Genes annotated directly (1):
- Slc39a9 (solute carrier family 39, member 9): involved in, ISS; ISO; ISS PMID:27164415

Further genes annotated to more specific terms (1):
- Sirt1 (sirtuin 1)

Identifier: GO:2000654
Parent terms: is a regulation of response to stimulus; is a regulation of cellular process
Regulates: regulates cellular response to testosterone stimulus
Child terms with annotated genes: negative regulation of cellular response to testosterone stimulus (1)
